Kinome_1108
Homo sapiens, DSigDB

Evidence: kinase inhibitor profiling, Roche panel

Targets (4):
- CDC7 (cell division cycle 7): Ki 1.25893 nM
- CDK5 (cyclin dependent kinase 5): Ki 12.5893 nM
- CLK4 (CDC like kinase 4): Ki 3.98107 nM
- GSK3B (glycogen synthase kinase 3 beta): Ki 3.98107 nM
